Organism: Homo sapiens
Source: Enrichr library GO Biological Process 2026
Set type: genes annotated to a Gene Ontology biological process
Resource: http://www.geneontology.org/

Genes (158):
ARID1A, ARID1B, ARID5B, ARMC5, ASH2L, ATAD2, ATAD2B, ATF2, BRD7, CCNH, CDK7, CDK9, CTCFL, DPY30, DR1, E2F2, E2F3, ELOA, ELOB, ELOC, EP300, ERCC2, ERCC3, ESR1, FAM47E,
GLYR1, GTF2A1, GTF2A2, GTF2B, GTF2E1, GTF2E2, GTF2F1, GTF2F2, GTF2H1, GTF2H2, GTF2H3, GTF2H4, GTF2H5, HEMK2, INTS1, INTS10, INTS11, INTS12, INTS13, INTS14, INTS15, INTS2, INTS3, INTS4, INTS5,
INTS6, INTS7, INTS8, INTS9, KAT2B, KAT7, KAT8, KDM1B, KDM5A, KMT2A, MACROH2A1, MAZ, MED1, MED10, MED11, MED14, MED15, MED16, MED17, MED18, MED19, MED20, MED21, MED22, MED23,
MED24, MED25, MED26, MED27, MED28, MED29, MED30, MED31, MED4, MED6, MED7, MED8, MED9, MEN1, MNAT1, MYOCD, NOC2L, PADI2, PHF2, POLR2A, POLR2B, POLR2C, POLR2D, POLR2E, POLR2F,
POLR2G, POLR2H, POLR2I, POLR2J, POLR2K, POLR2L, POLR2M, PPARGC1A, PPP2CA, PPP2R1A, PRMT3, RBBP5, RBM14, RBX1, SGF29, SIRT7, SMARCA4, SMARCB1, SMARCD1, SPHK2, SPI1, TAF1, TAF10, TAF11, TAF11L10,
TAF11L11, TAF11L12, TAF11L13, TAF11L14, TAF11L2, TAF11L3, TAF11L4, TAF11L5, TAF11L6, TAF11L7, TAF11L8, TAF11L9, TAF12, TAF13, TAF1L, TAF2, TAF3, TAF4, TAF4B, TAF5, TAF6, TAF6L, TAF7, TAF7L, TAF8,
TAF9, TBP, TP53, TRMT112, USP21, VPS72, WBP2, WDR5

Gene set: Transcription Initiation at RNA Polymerase II Promoter (GO:0006367)
